GO term: RNA polymerase I core factor complex
Species: Drosophila melanogaster
Database: Gene Ontology annotations
Description: A RNA polymerase I-specific transcription factor complex that is required for the transcription of rDNA by RNA polymerase I. In yeast the complex consists of Rrn6p, Rrn7p, and Rrn11p.
Identifier: GO:0070860
Parent terms: is a RNA polymerase I transcription regulator complex
Aspect: cellular component
Evidence codes: IBA biological aspect of ancestor; IEA electronic annotation

Genes annotated directly (1):
- TAF1B (TATA box-binding protein-associated factor RNA polymerase I subunit B): part of, IEA; IBA
